Organism: Homo sapiens
Source: Enrichr library Rare Diseases AutoRIF Gene Lists
Set type: genes associated with a disease
Resource: https://amp.pharm.mssm.edu/geneshot/

Genes (134):
- PCNA (proliferating cell nuclear antigen)
- MSH2 (mutS homolog 2)
- TWIST1 (twist family bHLH transcription factor 1)
- CDKN1C (cyclin dependent kinase inhibitor 1C)
- CDH1 (cadherin 1)
- PTEN (phosphatase and tensin homolog)
- GAL (galanin and GMAP prepropeptide)
- C2 (complement C2)
- SOX2 (SRY-box transcription factor 2)
- CD34 (CD34 molecule)
- BAD (BCL2 associated agonist of cell death)
- FASLG (Fas ligand)
- KCNQ1 (potassium voltage-gated channel subfamily Q member 1)
- F10 (coagulation factor X)
- MOK (MOK protein kinase)
- ABO (ABO, alpha 1-3-N-acetylgalactosaminyltransferase and alpha 1-3-galactosyltransferase)
- EGFR (epidermal growth factor receptor)
- GNAS (GNAS complex locus)
- KHDC3L (KH domain containing 3 like, subcortical maternal complex member)
- POR (cytochrome p450 oxidoreductase)
- TG (thyroglobulin)
- TRH (thyrotropin releasing hormone)
- TTPA (alpha tocopherol transfer protein)
- PGF (placental growth factor)
- NUCLEOLIN (nucleolin multifunctional protein)
- PEG3 (paternally expressed 3)
- MAK (male germ cell associated kinase)
- VEGFA (vascular endothelial growth factor A)
- POLE (DNA polymerase epsilon, catalytic subunit)
- TGFB1 (transforming growth factor beta 1)
- BAX (BCL2 associated X, apoptosis regulator)
- TARS1 (threonyl-tRNA synthetase 1)
- CEACAM5 (CEA cell adhesion molecule 5)
- IGFBP1 (insulin like growth factor binding protein 1)
- EMB (embigin)
- CASP3 (caspase 3)
- PEG10 (paternally expressed 10)
- GPI (glucose-6-phosphate isomerase)
- SGCE (sarcoglycan epsilon)
- HLA-B (major histocompatibility complex, class I, B)
- KY (kyphoscoliosis peptidase)
- TERT (telomerase reverse transcriptase)
- MEST (mesoderm specific transcript)
- CASP8 (caspase 8)
- SPP1 (secreted phosphoprotein 1)
- PHLDA2 (pleckstrin homology like domain family A member 2)
- RHO (rhodopsin)
- DNMT3L (DNA methyltransferase 3 like)
- TJP1 (tight junction protein 1)
- SRI (sorcin)
- PLAGL1 (PLAG1 like zinc finger 1)
- CYP19A1 (cytochrome P450 family 19 subfamily A member 1)
- SLC67A1 (solute carrier family 67 member 1)
- BCR (BCR activator of RhoGEF and GTPase)
- NOTO (notochord homeobox)
- SP1 (Sp1 transcription factor)
- CTNNA3 (catenin alpha 3)
- ERBB2 (erb-b2 receptor tyrosine kinase 2)
- HSD17B2 (hydroxysteroid 17-beta dehydrogenase 2)
- SHB (SH2 domain containing adaptor protein B)
- LAT (linker for activation of T cells)
- POMC (proopiomelanocortin)
- MCM7 (minichromosome maintenance complex component 7)
- CISH (cytokine inducible SH2 containing protein)
- TNF (tumor necrosis factor)
- ALPP (alkaline phosphatase, placental)
- HRAS (HRas proto-oncogene, GTPase)
- NLRP5 (NLR family pyrin domain containing 5)
- SACS (sacsin molecular chaperone)
- TP53 (tumor protein p53)
- NLRP2 (NLR family pyrin domain containing 2)
- PDGFRB (platelet derived growth factor receptor beta)
- DCN (decorin)
- UNG (uracil DNA glycosylase)
- SRY (sex determining region Y)
- AVP (arginine vasopressin)
- SRC (SRC proto-oncogene, non-receptor tyrosine kinase)
- EBAG9 (estrogen receptor binding site associated antigen 9)
- NME1 (NME/NM23 nucleoside diphosphate kinase 1)
- MDM2 (MDM2 proto-oncogene)
- CDKN1B (cyclin dependent kinase inhibitor 1B)
- C3 (complement C3)
- INHA (inhibin subunit alpha)
- MLH1 (mutL homolog 1)
- PRL (prolactin)
- PGM1 (phosphoglucomutase 1)
- FAS (Fas cell surface death receptor)
- BOLL (boule RNA binding protein)
- SRGAP2 (SLIT-ROBO Rho GTPase activating protein 2)
- STAR (steroidogenic acute regulatory protein)
- SP2 (Sp2 transcription factor)
- REN (renin)
- NMS (neuromedin S)
- STAT3 (signal transducer and activator of transcription 3)
- PIP (prolactin induced protein)
- GCA (grancalcin)
- DNMT1 (DNA methyltransferase 1)
- APOB (apolipoprotein B)
- SNRPN (small nuclear ribonucleoprotein polypeptide N)
- CD68 (CD68 molecule)
- SNRPF (small nuclear ribonucleoprotein polypeptide F)
- CDKN1A (cyclin dependent kinase inhibitor 1A)
- MKI67 (marker of proliferation Ki-67)
- CHM (CHM Rab escort protein)
- NANOG (Nanog homeobox)
- BCL2 (BCL2 apoptosis regulator)
- HP (haptoglobin)
- STARD7 (StAR related lipid transfer domain containing 7)
- AFP (alpha fetoprotein)
- PAEP (progestagen associated endometrial protein)
- MYC (MYC proto-oncogene, bHLH transcription factor)
- IGF2 (insulin like growth factor 2)
- CIC (capicua transcriptional repressor)
- FOXP3 (forkhead box P3)
- EGF (epidermal growth factor)
- FLT1 (fms related receptor tyrosine kinase 1)
- GAN (gigaxonin)
- ALB (albumin)
- CD2 (CD2 molecule)
- ACE (angiotensin I converting enzyme)
- CD44 (CD44 molecule (IN blood group))
- F2 (coagulation factor II, thrombin)
- KIT (KIT proto-oncogene, receptor tyrosine kinase)
- CLIC1 (CLIC family member 1)
- NOS3 (nitric oxide synthase 3)
- NLRP7 (NLR family pyrin domain containing 7)
- BIRC5 (baculoviral IAP repeat containing 5)
- MIB1 (MIB E3 ubiquitin protein ligase 1)
- SHBG (sex hormone binding globulin)
- HLA-G (major histocompatibility complex, class I, G)
- HLA-A (major histocompatibility complex, class I, A)
- LTA (lymphotoxin alpha)
- CD4 (CD4 molecule)
- IDE (insulin degrading enzyme)

Gene set: Hydatidiform mole
